Role of Calcineurin-dependent NFAT signaling in lymphocytes
Mus musculus, NCI-Nature Pathway Interaction Database, Enrichment Map gene sets

Note: members projected from human orthologs

Genes (47):
- Rcan2 (regulator of calcineurin 2)
- Bax (BCL2-associated X protein)
- Prkcd (protein kinase C, delta)
- Mapk3 (mitogen-activated protein kinase 3)
- Nr4a1 (nuclear receptor subfamily 4, group A, member 1)
- Ran (RAN, member RAS oncogene family)
- Ywhaz (tyrosine 3-monooxygenase/tryptophan 5-monooxygenase activation protein, zeta polypeptide)
- Mapk9 (mitogen-activated protein kinase 9)
- Bad (BCL2-associated agonist of cell death)
- Casp3 (caspase 3)
- Mapk14 (mitogen-activated protein kinase 14)
- Cabin1 (calcineurin binding protein 1)
- Pim1 (Pim1, proto-oncogene, serine/threonine kinase)
- Prkcb (protein kinase C, beta)
- Fkbp1a (FK506 binding protein 1a)
- Bcl2 (B cell leukemia/lymphoma 2)
- Ep300 (E1A binding protein p300)
- Nfatc3 (nuclear factor of activated T cells, cytoplasmic, calcineurin dependent 3)
- Camk4 (calcium/calmodulin-dependent protein kinase IV)
- Prkch (protein kinase C, eta)
- Prkcz (protein kinase C, zeta)
- Rcan1 (regulator of calcineurin 1)
- Prkcg (protein kinase C, gamma)
- Ywhab (tyrosine 3-monooxygenase/tryptophan 5-monooxygenase activation protein, beta polypeptide)
- Fkbp8 (FK506 binding protein 8)
- Bcl2l1 (BCL2-like 1)
- Prkce (protein kinase C, epsilon)
- Sfn (stratifin)
- Ywhag (tyrosine 3-monooxygenase/tryptophan 5-monooxygenase activation protein, gamma polypeptide)
- Prkca (protein kinase C, alpha)
- Map3k1 (mitogen-activated protein kinase kinase kinase 1)
- Akap5 (A kinase anchor protein 5)
- Mapk8 (mitogen-activated protein kinase 8)
- Gsk3b (glycogen synthase kinase 3 beta)
- Map3k8 (mitogen-activated protein kinase kinase kinase 8)
- Crebbp (CREB binding protein)
- Mef2d (myocyte enhancer factor 2D)
- Nfatc1 (nuclear factor of activated T cells, cytoplasmic, calcineurin dependent 1)
- Ywhae (tyrosine 3-monooxygenase/tryptophan 5-monooxygenase activation protein, epsilon polypeptide)
- Nup214 (nucleoporin 214)
- Csnk1a1 (casein kinase 1, alpha 1)
- Kpnb1 (karyopherin subunit beta 1)
- Prkcq (protein kinase C, theta)
- Ywhah (tyrosine 3-monooxygenase/tryptophan 5-monooxygenase activation protein, eta polypeptide)
- Chp1 (calcineurin-like EF hand protein 1)
- Prkaca (protein kinase, cAMP dependent, catalytic, alpha)
- Nfatc2 (nuclear factor of activated T cells, cytoplasmic, calcineurin dependent 2)
